Transcription factor: RLF (RLF zinc finger)
Species: Homo sapiens
Database: ChEA3 tissue library, urinary
Content: genes co-expressed with the factor in samples of this tissue

Co-expressed genes (300):
ZNF644, USP37, ZMYM1, CCNT1, ZMYM4, ZBTB11, DCP2, STRN, SETD2, ZNF654, EEIG2, ZNF678, PRKD3, ZDBF2, OTUD4, RMND5A, BRWD3, KIF2A, FEM1B, CCSAP, SPAST, QSER1, RBAK, SMAD5, ICE1,
USP38, TASOR, ZZZ3, JMY, NR1D2, SP3, TSLIG2, EVI5, PIKFYVE, NFXL1, LATS1, PDK1, CDK12, CHML, PDZD8, ALMS1, ARL5B, ZNF518B, PPP4R2, LIN54, FAM171B, N4BP2, AGO2, PDS5A, KLHL11,
ZSCAN20, RSBN1, FBXO28, RLIM, RBM12, ZBED6, SMARCA5, KIF1B, KDM3A, KDM7A, PSME4, ZNF614, RBM12B, GNA13, SEC24A, VIRMA, APPL1, TRIT1, MAP3K2, RASA2, FOXN2, SMARCAD1, SEC24B, WAPL, STAG2,
ZNF197, ZNF35, ZNF107, NIPBL, POU2F1, PHF3, ZFX, ZNF507, POLR1B, ZNF292, EXOC8, SELENOI, DHX15, TLK2, USP24, PPP4R3A, ZNF721, CTDSPL2, CNOT1, DICER1, USP46, SCAF8, ZYG11B, ZBTB34, RBM27,
RO60, MRPS30, FAM117B, ELF2, RBMXL1, NSD1, RC3H1, SF3B1, ZC3H11A, RAB33B, SYDE2, BARD1, PANK3, TRAPPC11, RNF169, KBTBD8, ATAD2B, CFAP97, PDIK1L, MYNN, B3GALNT2, CLOCK, LCORL, PIK3R4, PBRM1,
PKN2, APC, ZBTB33, POLR2B, DHX8, PRDM2, DENND6A, GRK3, MIB1, CCP110, SPEN, ZNF805, IPMK, EIF4G3, HECA, CSNK1G3, ZBTB41, ARID2, FOXJ3, CSDE1, SENP1, EDEM3, RALGPS2, HOMER1, CEP170,
SRBD1, FBXO30, USP48, ZFYVE9, YOD1, SIKE1, ASXL2, SIX4, PLEKHA3, SOS1, ZNF138, AFF4, SMCHD1, ERCC6L2, TPR, PIBF1, ZNF398, MSH6, ZNF148, POFUT3, HEATR5B, PPP6R3, STAG1, ZNF317, MAP3K4,
CNST, CAMSAP2, CCNT2, CNOT6L, KLHL28, KPNA1, RGPD8, ROCK2, PPP2R2A, RANBP2, KAT6A, EXOC5, CCDC117, UBXN7, AGO4, NUP98, RB1CC1, ATR, USP1, MARCHF7, KCTD20, ZNF845, ETV3, KDM5B, NPAT,
PLEKHA8, REST, DDI2, ZFR, USP34, SENP2, OSBPL11, TAF2, MGA, LIN28B, FBXO45, GSK3B, BAZ1A, ZBTB39, EML4, SFMBT1, RBPJ, CHD8, CDC73, WDR26, DCUN1D1, AGGF1, BBX, GRPEL2, SAMD8,
CHD1, GAPVD1, CRYBG3, GOLPH3L, CRKL, CEP350, ZNF800, AQR, SMIM13, DENND1B, DCAF17, ASH1L, DENND4A, RAB3GAP2, MAN1A2, GTF3C3, ACAP2, MFAP3, RNGTT, ATF7IP, REV1, TASOR2, SMC6, LHFPL2, FNIP1,
SPTY2D1, NAF1, HELZ, RP11-329A14.1, SOCS4, ZNF616, BEND4, PMS1, GTF3C4, ATP11B, CILK1, EPS15, CEP170P1, UTP20, ZNF473, WDR36, LCOR, CLASP2, ZNF460, ALG10B, RP11-561O4.1, DCAF13P3, NUP50, PRRC2C, PCNX1,
MTF2, R3HCC1L, ZNF281, SLC4A7, DCAF1, MID1, RC3H2, LNPK, CNOT6, LPGAT1, PRPF40A, WDCP, GPR63, AASDH, LARP1B, NUP58, KPNA4, PIK3CA, GDAP2, FHIP1A, NEK1, DHX57, ZNF543, MIS18BP1, USO1
